Organism: Caenorhabditis elegans
Source: WormBase phenotype annotations

Genes whose perturbation gives this phenotype (4):
- ced-10 (Ras-related protein ced-10): (RNAi) WBPaper00046992
- rab-5 (small monomeric GTPase): (RNAi) WBPaper00046992
- cdc-42 (Cell division control protein 42 homolog): (RNAi) WBPaper00046992
- rab-11.1 (Ras-related protein rab-11.1): (RNAi) WBPaper00046992

Further genes annotated to more specific terms (1):
- act-5 (Actin)

Phenotype: pathogen release variant
Infected animals exhibit variations in the process of releasing pathogens back into the environment, compared to control.
Identifier: WBPhenotype:0002172
Parent terms: is a organism pathogen response variant
Child terms with annotated genes: pathogen release reduced (2)
